microRNA set: GO0042523 positive regulation of tyrosine phosphorylation of stat5 protein
Species: Homo sapiens
Database: miEAA, miRWalk GO mature

microRNAs (17):
hsa-miR-135a-5p, hsa-miR-372-3p, hsa-miR-186-5p, hsa-miR-26b-5p, hsa-miR-335-5p, hsa-miR-181c-5p, hsa-miR-16-5p, hsa-miR-375-3p, hsa-miR-146a-5p, hsa-miR-222-3p, hsa-miR-484, hsa-miR-27a-3p, hsa-miR-221-3p, hsa-miR-19a-3p, hsa-miR-302d-3p, hsa-miR-146b-5p, hsa-miR-195-5p
